# interleukin-1 binding

Organism: Bos taurus
Source: Gene Ontology annotations
Aspect: molecular function
Evidence codes: IEA electronic annotation

Binding to interleukin-1.

Genes annotated directly (3):
- TRIM16 (tripartite motif containing 16): enables, IEA
- IL1R2 (interleukin 1 receptor type 2): enables, IEA
- HAX1 (HCLS1 associated protein X-1): enables, IEA

Further genes annotated to more specific terms (1):
IL1RN

Identifier: GO:0019966
Synonyms: IL-1 binding
Parent terms: is a growth factor binding; is a cytokine binding
Child terms with annotated genes: interleukin-1 receptor antagonist activity (1)
